Organism: Schizosaccharomyces pombe
Source: PomBase single-locus phenotype annotations

Genes whose perturbation gives this phenotype (1):
- fus1 (formin Fus1): fus1delta (deletion, microscopy) PMID:34382996

Phenotype: decreased exocytosis at shmoo tip
A cellular process phenotype in which exocytosis occurs to a lower extent than normal at the shmoo tip.
Identifier: FYPO:0007874
Synonyms: decreased exocytosis at mating projection tip; decreased exocytosis at shmoo projection; reduced exocytosis at shmoo tip
Parent terms: is a abnormal exocytosis
